Set: MP:0005323 dystonia
Species: Mus musculus
Database: Enrichr library MGI Mammalian Phenotype 2017
Set type: genes associated with a phenotype

Genes (15):
Atcay Atp1a3 Cacna1a Dst Ercc1 Hipk2 Inpp4a Pcdh15 Pex7 Ppargc1a Pts Scn8a Sox2 Twist2 Uggt1
